odontogenesis
Homo sapiens, Harmonizome dataset GO Biological Process Annotations 2023

The process whose specific outcome is the progression of a tooth or teeth over time, from formation to the mature structure(s). A tooth is any hard bony, calcareous, or chitinous organ found in the mouth or pharynx of an animal and used in procuring or masticating food. (Gene Ontology, GO_0042476)

Link: http://amigo.geneontology.org/amigo/term/GO_0042476
Set type: biological process
Association: gene-biological process associations from curated gene annotations
Measurement: association by literature curation

Genes (40):
ACP4, AMELX, AMTN, ANKRD11, AQP1, AQP3, AQP5, AQP6, AXIN2, BCOR, BMP2, BMP4, CEMP1, COL1A1, COL1A2, EDA, FGF8, FGFR2, FOXC1, GLI2, HDAC1, HDAC2, INHBA, LAMB1, MSX1,
ODAM, OSR2, OXSR1, PITX2, ROGDI, SCN5A, SSUH2, TBX1, TGFB2, TGFB3, TSPEAR, TUFT1, WNT10A, WNT6, ZNF22
